Organism: Homo sapiens
Source: Probes & Drugs

Targets (4):
- KMT2A (lysine methyltransferase 2A): biochemical pActivity 4.97
- MAPT (microtubule associated protein tau): biochemical pActivity 5.55
- MEN1 (menin 1): biochemical pActivity 4.97
- MITF (melanocyte inducing transcription factor): cellular pActivity 5.04

Compound: PD230437
